Gene list: PMC10356106-Table 1.xlsx-UP miRNA Targeted gene-Gene Symbol
Species: Homo sapiens
Database: Enrichr library Rummagene signatures
Study: PMC10356106
Set type: gene sets mined from supplementary tables of open-access papers
Resource: https://rummagene.com/

Labelled up (127):
- BCL2 (BCL2 apoptosis regulator)
- SCAMP3 (secretory carrier membrane protein 3)
- NRAS (NRAS proto-oncogene, GTPase)
- MBD2 (methyl-CpG binding domain protein 2)
- SLC10A7 (solute carrier family 10 member 7)
- ATXN7 (ataxin 7)
- IPO5 (importin 5)
- TRAPPC10 (trafficking protein particle complex subunit 10)
- POM121B (POM121 transmembrane nucleoporin B (pseudogene))
- PCBP2 (poly(rC) binding protein 2)
- ZBTB5 (zinc finger and BTB domain containing 5)
- HMGA2 (high mobility group AT-hook 2)
- ARID3B (AT-rich interaction domain 3B)
- RLF (RLF zinc finger)
- E2F5 (E2F transcription factor 5)
- CCNK (cyclin K)
- USP38 (ubiquitin specific peptidase 38)
- EIF5A2 (eukaryotic translation initiation factor 5A2)
- GOLGA1 (golgin A1)
- FBXO21 (F-box protein 21)
- HAND1 (heart and neural crest derivatives expressed 1)
- ERO1A (endoplasmic reticulum oxidoreductase 1 alpha)
- PRPF8 (pre-mRNA processing factor 8)
- RAN (RAN, member RAS oncogene family)
- GAPDH (glyceraldehyde-3-phosphate dehydrogenase)
- ATAD2 (ATPase family AAA domain containing 2)
- NHLRC3 (NHL repeat containing 3)
- GOLGA4 (golgin A4)
- BAG6 (BAG cochaperone 6)
- IL1A (interleukin 1 alpha)
- LDLR (low density lipoprotein receptor)
- THEM6 (thioesterase superfamily member 6)
- AMD1 (adenosylmethionine decarboxylase 1)
- EFCAB14 (EF-hand calcium binding domain 14)
- SSX2IP (SSX family member 2 interacting protein)
- NDST3 (N-deacetylase and N-sulfotransferase 3)
- ASB1 (ankyrin repeat and SOCS box containing 1)
- FAM228A (family with sequence similarity 228 member A)
- PRRC2A (proline rich coiled-coil 2A)
- PFN1 (profilin 1)
- MTUS1 (microtubule associated scaffold protein 1)
- PTEN (phosphatase and tensin homolog)
- WDR3 (WD repeat domain 3)
- ICAM1 (intercellular adhesion molecule 1)
- MT-ND2 (mitochondrially encoded NADH dehydrogenase 2)
- NCAPD2 (non-SMC condensin I complex subunit D2)
- PRKCA (protein kinase C alpha)
- MIDN (midnolin)
- SORT1 (sortilin 1)
- POFUT3 (protein O-fucosyltransferase 3)
- TIMP3 (TIMP metallopeptidase inhibitor 3)
- NCOA3 (nuclear receptor coactivator 3)
- ATG2B (autophagy related 2B)
- ATP2A2 (ATPase sarcoplasmic/endoplasmic reticulum Ca2+ transporting 2)
- STAT2 (signal transducer and activator of transcription 2)
- ABHD17C (abhydrolase domain containing 17C, depalmitoylase)
- WDR81 (WD repeat domain 81)
- TSG101 (tumor susceptibility 101)
- POM121 (POM121 transmembrane nucleoporin)
- AKAP8 (A-kinase anchoring protein 8)
- UNC5B (unc-5 netrin receptor B)
- ETS1 (ETS proto-oncogene 1, transcription factor)
- TLN1 (talin 1)
- RESF1 (retroelement silencing factor 1)
- POM121C (POM121 transmembrane nucleoporin C)
- PEBP1 (phosphatidylethanolamine binding protein 1)
- PPP2R2A (protein phosphatase 2 regulatory subunit Balpha)
- EMILIN2 (elastin microfibril interfacer 2)
- TMF1 (TATA element modulatory factor 1)
- UBA1 (ubiquitin like modifier activating enzyme 1)
- FLNA (filamin A)
- TCOF1 (treacle ribosome biogenesis factor 1)
- ARSJ (arylsulfatase family member J)
- SMAD3 (SMAD family member 3)
- BMPR2 (bone morphogenetic protein receptor type 2)
- HUWE1 (HECT, UBA and WWE domain containing E3 ubiquitin protein ligase 1)
- CCNQ (cyclin Q)
- ZC3HAV1L (ZC3HAV1 like)
- FAM3C (FAM3 metabolism regulating signaling molecule C)
- TUT1 (terminal uridylyl transferase 1, U6 snRNA-specific)
- SELE (selectin E)
- PPP2R5E (protein phosphatase 2 regulatory subunit B'epsilon)
- FCHO2 (FCH and mu domain containing endocytic adaptor 2)
- PMAIP1 (phorbol-12-myristate-13-acetate-induced protein 1)
- CPEB4 (cytoplasmic polyadenylation element binding protein 4)
- UBR7 (ubiquitin protein ligase E3 component n-recognin 7)
- CPOX (coproporphyrinogen oxidase)
- CKAP2 (cytoskeleton associated protein 2)
- HRAS (HRas proto-oncogene, GTPase)
- HNRNPH1 (heterogeneous nuclear ribonucleoprotein H1)
- RNMT (RNA guanine-7 methyltransferase)
- SMAD6 (SMAD family member 6)
- ASPNAT (aspartate N-acetyltransferase)
- MSH3 (mutS homolog 3)
- WDR72 (WD repeat domain 72)
- HEXIM1 (HEXIM P-TEFb complex subunit 1)
- PBX2 (PBX homeobox 2)
- GNS (glucosamine (N-acetyl)-6-sulfatase)
- RPAP1 (RNA polymerase II associated protein 1)
- EMSY (EMSY transcriptional repressor, BRCA2 interacting)
- PTGR3 (prostaglandin reductase 3)
- RP2 (RP2 activator of ARL3 GTPase)
- ZNF449 (zinc finger protein 449)
- ZNF597 (zinc finger protein 597)
- MT-ND4 (mitochondrially encoded NADH dehydrogenase 4)
- GTPBP3 (GTP binding protein 3, mitochondrial)
- CIAO2A (cytosolic iron-sulfur assembly component 2A)
- FASN (fatty acid synthase)
- SUOX (sulfite oxidase)
- MAP3K3 (mitogen-activated protein kinase kinase kinase 3)
- FBXW2 (F-box and WD repeat domain containing 2)
- MT-CO1 (mitochondrially encoded cytochrome c oxidase I)
- RPS6KA3 (ribosomal protein S6 kinase A3)
- MT-CO2 (mitochondrially encoded cytochrome c oxidase II)
- MT-ATP6 (mitochondrially encoded ATP synthase 6)
- PNRC2 (proline rich nuclear receptor coactivator 2)
- MYO5A (myosin VA)
- COIL (coilin)
- DUSP5 (dual specificity phosphatase 5)
- CTSA (cathepsin A)
- DNAJC28 (DnaJ heat shock protein family (Hsp40) member C28)
- HEPHL1 (hephaestin like 1)
- IRAK1BP1 (interleukin 1 receptor associated kinase 1 binding protein 1)
- RAB40C (RAB40C, member RAS oncogene family)
- NR6A1 (nuclear receptor subfamily 6 group A member 1)
- CCNG1 (cyclin G1)
- E2F3 (E2F transcription factor 3)
